SLITRK5
Homo sapiens, miEAA, miRTarBase mature

microRNAs (19):
- hsa-miR-4428
- hsa-miR-185-5p
- hsa-miR-6785-5p
- hsa-miR-4784
- hsa-miR-3180
- hsa-miR-149-3p
- hsa-miR-4306
- hsa-miR-3180-3p
- hsa-miR-4644
- hsa-miR-6816-5p
- hsa-miR-3196
- hsa-miR-6770-5p
- hsa-miR-765
- hsa-miR-4728-5p
- hsa-miR-3150b-3p
- hsa-miR-423-5p
- hsa-miR-6883-5p
- hsa-miR-3184-5p
- hsa-miR-6825-5p
